ULK2 (unc-51 like autophagy activating kinase 2)
Homo sapiens, KEA3, The Kinase Library library

Content: substrates predicted from peptide-array kinase motifs

Predicted substrates (821):
CORO1B, RBM27, PLEKHA3, MGA, FOXK1, ANKRD17, CKAP5, KCNMB4, COG4, HAO1, CKAP2, CDCA8, JPH1, KCNQ5, ADRA1D, FUS, LGALSL, BANF1, CSN1S1, USP47, HINT1, TRPM8, TGM1, HSP90B1, ARL6IP6,
BRD2, MADD, IRS4, PPP1R12A, FLNC, ARCN1, AHCTF1, KIAA0930, YBX3, TTN, TUBB2A, ARHGAP26, NLRP3, RNF19A, PNPO, NIPBL, TREML1, MUC17, FGG, ENO1, OSTF1, JUND, GRIN1, TVP23B, BECN1,
PTGER4, HNRNPA1, BUB1, FHIP1B, HECTD1, MAST2, TRIM29, GAREM1, MARS1, KIAA1143, TMEM74, ZKSCAN8, SH2B1, GSDMC, DDX39A, FKBP8, DNAJC21, PARD3B, TLN1, HNRNPK, HNRNPA2B1, HYCC1, KDF1, TJP1, RPS6KB2,
PDZK1IP1, SKP2, RAD21, SACK1E, TSC1, ARHGAP25, PKP1, CDC42BPB, DNAJC5, STK39, NFXL1, PABIR2, TANC2, CUX1, ARPC5, ARHGAP21, PRR15, OBI1, ENAH, GPRIN3, LAIR1, LIPE, ARHGAP45, DAXX, FRMD4B,
CTNNA1, UTP15, EIF4H, PLEKHG1, RBM19, PRUNE2, LMNA, CLASP1, DENND4B, PIK3R4, HERC2, RAB11FIP2, LY75, SLFN11, SETX, ABL2, POLD3, MPP2, SLC6A3, IQSEC1, MAP3K20, SSTR2, PRRT4, KRT6C, PDLIM3,
MAP2K1, TUBB3, CHAMP1, EPB41L2, LYST, TALDO1, UFL1, RIC3, UGP2, NUMA1, CENPF, LLGL1, EIF3K, SLC3A2, PIK3C2A, XPA, E2F6, DGKD, BORCS8, MED19, SLC7A14, SPTAN1, PHF3, HP1BP3, ROCK2,
KIF2C, PLIN3, FOXJ3, SCAF1, DCP1A, NOS3, FMNL2, CSNK1D, BRCA2, ARHGAP32, SLIRP, POLR1G, SPHK2, IQSEC2, DOCK8, LRFN4, GPBP1L1, FERMT2, DIS3L2, TSC2, SH3RF2, AFTPH, TNS1, MKNK2, PDCL3,
CIITA, PPP2R1A, NHSL1, PRAG1, SCYL1, PALM3, THRB, TMIGD2, LTV1, DENND2B, SLC49A4, MYPN, JADE3, PUM1, MACO1, CCSER2, MAP7, HNRNPR, NEK3, ARHGEF3, RSRC2, RBBP8, SARS1, ARL6IP4, BMP2K,
DNTTIP2, MAP3K2, S1PR1, RSF1, CHCHD3, DMXL1, LARP1, STAG2, SLC45A4, PKP2, ATRX, TMEM233, THSD1, CCDC124, CLVS2, PAK2, APBB2, DDX39B, DAP3, PPP6R2, KCTD9, ARPC1A, PTPN13, NEDD4, ADCY5,
PHC3, LYPLAL1, PDCD5, ATIC, GRAMD2B, RUFY1, MKI67, TUBB4A, STARD3NL, UBE4B, RBBP4, BEND3, HCLS1, PDXDC1, SGCB, KCNJ1, EDNRA, THRAP3, RAPGEF2, RAB42, RHBDF2, KIF23, PCNT, C2CD2, CARD11,
TMF1, STX6, CNOT1, HSP90AB1, ZAP70, RNF123, MORC3, H2AC18, LASP1, DDIAS, SRGAP2, MARK2, SLC4A1, SNW1, CASK, CCDC88A, FAM53B, CDK11A, ILF3, PIAS1, LMNB1, VTN, PPIA, CEP95, ARID4B,
RAB11FIP1, SMARCA5, CTSD, PLXNB2, OGG1, TOPORS, CENPK, RANBP2, PHF14, RIN1, VCP, BCKDHB, RGPD4, SSBP2, MYBPC1, RTTN, HDGFL2, CCNYL1, BRD3, LAT, HAUS6, SLC18A2, IRS2, WDR47, PMVK,
CPSF7, MYO5B, RGS3, SATB2, RRN3, TBC1D31, PAK1, NAT10, SLC12A5, FOXO3, CADPS2, SORBS3, CEP55, KCNIP3, FAM171A1, MRE11, TCF12, TMEM151A, ZBTB48, IKBKB, DVL3, C3AR1, GPRC5C, TET2, CAMSAP3,
CD6, NFIC, CERT1, TUBB4B, MYO9B, WIPF1, GLUL, BAG6, CHUK, RBBP7, ATG2B, DOCK7, PANX1, YAP1, PALM2AKAP2, POLDIP3, AP2B1, NECTIN1, KPNA2, INCENP, NAB2, CCDC6, LUZP1, UTRN, RGPD6,
HSPA4, MYH11, NES, DES, MOGS, CTNNB1, RBM15B, RGPD5, FHOD1, MAST4, PMS2, IKBKE, SCRIB, SRSF2, ATRIP, ATP2A2, PBK, UVRAG, TAPT1, ZFYVE9, TOP2B, F2R, NKX3-1, SRXN1, PLEC,
STOM, CEP170, SHROOM2, NRGN, HNRNPH3, RBM15, SUGT1, ZNF79, VDAC1, STIM2, BAG4, RBM8A, SCAMP1, WDR24, ZGPAT, PRKAR2A, GARRE1, AKAP5, AKAP13, KCNA5, KLF10, DDX1, TNS3, ABCC5, C2CD2L,
FOXK2, AFDN, SFXN5, GORAB, UBR4, ZBTB5, RPS28, TCOF1, CBL, TANC1, DDX59, USP6NL, MSANTD4, CCDC92, DDX50, ADRA2A, WAPL, TPPP, EIF4B, ATG101, NF2, RASSF1, KCTD12, CAST, RMI2,
ERRFI1, BCR, MSI2, TBL1XR1, PRKCD, MLF1, HRH1, COBLL1, FTO, WDR11, AHNAK, STAU2, LLGL2, PTK2, ARID2, H2AX, H2AC19, SMARCD3, TPD52L2, PIP4K2B, MYH9, ERBB4, SHB, PHIP, TNRC6B,
SOWAHD, ZNF407, ROBO1, EPB41, ATP8B1, JMJD1C, CEP170B, AFAP1L1, TKT, RIF1, ABLIM2, SEC22B, SEMA6A, SDE2, FSCN1, UIMC1, SLAIN2, ADNP, P4HB, HNRNPUL1, AGO2, DOT1L, HIRIP3, TP53BP1, KIF14,
HERC1, CTTN, TMA16, DDT, PALS1, GIGYF1, RPA2, LZTS2, RAI1, ALYREF, MYO18A, SNTA1, ZKSCAN1, TMEM181, H2AC21, WNK1, SERF2, ATP5IF1, PKD2L1, DUSP6, RIPK2, SNRK, MIS18BP1, DOK3, TUBB6,
RBMXL1, DLG1, TFG, CAVIN3, PLXNB1, ABI2, BBX, MLLT3, RELA, CDC42EP4, PLEKHO1, PLEK, UFD1, PSMA4, MATR3, CSE1L, BRCA1, NEB, TRIP6, AFF4, FRMD5, MAP2K2, APP, BLTP2, EEA1,
SF3B1, SENP1, OSBP2, BZW1, GULP1, NOX5, TSC22D4, SON, ANTXR2, SUPT5H, ANLN, HNRNPLL, HNRNPA3, SPECC1, SRC, FOXO1, ERBB2, MARCHF7, BORCS7, PARD3, DDTL, RASA4B, CTNNBL1, NUMB, KIF20A,
INTS12, STEAP1, LRFN1, YWHAZ, PGAM1, PIMREG, TBC1D22A, MYBL2, WDFY3, RANBP9, ACKR3, RAB44, HMGA1, RING1, DST, CCDC8, IQGAP1, RBM34, TP63, GNG5, FPR2, CLASP2, RACGAP1, HJURP, HBEGF,
EFCAB14, BCLAF1, TERF2IP, LRRFIP1, RGPD8, WNK4, CHD6, LMO7, KRI1, PGAM2, PANK4, HOXA9, RGPD3, KIDINS220, DSG2, CLNS1A, ETS2, FXYD1, ANTXR1, PIEZO1, SPN, DBNL, CALD1, NDFIP2, RPP38,
ZC3HAV1, SEC23B, SLC25A3, H2AC20, MORF4L2, TUBB8, MYH14, KLC2, SLC10A2, SUDS3, SPEN, DLC1, CDC37, DCX, PSD3, AMOTL2, PPP6R3, TRIP11, NPM1, NOP56, OSBPL10, RRP15, DTWD1, NFKB1, MAP7D3,
POLE, TTF1, VRK2, NT5C2, TRPM7, TUBB2B, STRADB, MYBPC2, NIN, SNTB2, TASOR2, PEX26, PACSIN1, GEMIN6, SYBU, CTDSPL2, EIF4EBP1, NCAPH, NBEAL2, EPRS1, RAB10, DOCK9, KCNQ1, SYNM, GPATCH2,
FOXM1, CTNNA2, ELFN1, CLMN, REPS1, CENPA, CD5, HK2, SSX2IP, RHEX, CDCA2, MYO1E, RHOBTB3, ATG9A, CIC, INSR, STT3B, LMOD1, ACSS2, INF2, CAMSAP2, PLEKHA6, SSBP3, ADD1, TAF2,
LEMD3, CDR2L, AXIN1, IKBKG, SLTM, FGD3, PBRM1, ZNF593, GTSE1, TRAPPC14, RASA4, CELSR3, DDX20, AKTIP, MTF2, INTS3, ARID1A, ARHGEF2, DDX46, DCLK2, KRT6A, CPAP, ITGB4, CRTC2, SRRM2,
EIF5A2, MISP3, ROCK1, ZNF326, COPS8, HNRNPA0, KLF5, TBK1, VASP, TRAT1, PPHLN1, PTGDR2, EEPD1, PCBP2, VIM, FIGNL1, NELFE, PTPN6, DENND4A, TC2N, EIF5A, GIT2, WDHD1, CHEK2, KCNAB2,
CCT3, RAD18, RPS11, ITPKB, NR3C1, H1-10, MCC, AKAP6, TPPP3, CDK11B, MCF2L, TUBB, WIPF2, NOC2L, RBBP6, SUPT16H, YTHDC1, TNNT3, GPATCH8, ZNF638, CLINT1, IRF4, HASPIN, HYCC2, PEAR1,
FBLIM1, PKM, ZMYM4, ARVCF, ADCY9, ULK3, FKBP15, TNFRSF4, TP53, NCOR1, RIMOC1, SEC16B, FAT1, CRYBG3, RANGAP1, SIPA1L3, CHAT, UBE2O, PFN1, DISP1, CROCC, CDC42EP1, RB1CC1, XRCC6, MAP3K3,
STK11, DTL, TBC1D1, TP73, CAMLG, GIT1, LHX3, ZNF598, RPS19, CHD7, USP54, KMT2D, TRIM28, CTNND1, DCK, SLC6A4, PDCD4, WNK3, SOX7, HSPA8, GIGYF2, UBIAD1, F2RL1, BAZ1A, EZH1,
TBC1D4, SVIL, KCMF1, NCKIPSD, MIA3, RSL1D1, SLC22A16, SLC1A2, RBL2, NGDN, LIMCH1, SEPHS1, TTYH3, H2AC6, OSBPL1A, JAK1, EGFR, AMPD2, DAPK1, LMTK2, PRR14
